Gene set: BIOCARTA_FAS_PATHWAY
Species: Homo sapiens
Database: MSigDB 2026.2.Hs, BioCarta pathways
Description: FAS signaling pathway ( CD95 ). Receptors in the TNF receptor family are associated with the induction of apoptosis, as well as inflammatory signaling. The Fas receptor (CD95) mediates apoptotic signaling by Fas-ligand expressed on the surface of other cells. The Fas-FasL interaction plays an important role in the immune system and lack of this system leads to autoimmunity, indicating that Fas-mediated apoptosis removes self-reactive lymphocytes. Fas signaling is also involved in immune surveillance to remove transformed cells and virus infected cells. Binding of FAS to oligimerized FasL on another cell activates apoptotic signaling through a cytoplasmic domain termed the death domain that interacts with signaling adaptors including FAF, FADD and DAX to activate the caspase proteolytic cascade. Caspase-8 and caspase-10 are first activated, to then cleave and activate downstream caspases, and a variety of cellular substrates that lead to cell death. Caspases cleave nuclear lamins, causing the nucleus to break down and lose its normal structure and another caspase substrate is DFF, inducing cleavage and degradation of the genome. Other caspase substrates are involved in cytoskeletal structure, cell cycle regulation and signaling pathways. Activation of JNK kinase, activation of Jun, and production of ceramide may also play roles in Fas-mediated apoptosis. Activation of fas-mediated apoptosis is opposed by I-FLICE and FAP. Viruses and tumors may escape immune surveillance in part through suppression of fas-mediated apoptosis using similar mechanisms.

Members (30):
- ARHGDIB (Rho GDP dissociation inhibitor beta)
- CASP10 (caspase 10)
- CASP3 (caspase 3)
- CASP6 (caspase 6)
- CASP7 (caspase 7)
- CASP8 (caspase 8)
- CFLAR (CASP8 and FADD like apoptosis regulator)
- DAXX (death domain associated protein)
- DFFA (DNA fragmentation factor subunit alpha)
- DFFB (DNA fragmentation factor subunit beta)
- FADD (Fas associated via death domain)
- FAF1 (Fas associated factor 1)
- FAS (Fas cell surface death receptor)
- FASLG (Fas ligand)
- JUN (Jun proto-oncogene, AP-1 transcription factor subunit)
- LMNA (lamin A/C)
- LMNB1 (lamin B1)
- LMNB2 (lamin B2)
- MAP2K4 (mitogen-activated protein kinase kinase 4)
- MAP3K1 (mitogen-activated protein kinase kinase kinase 1)
- MAP3K7 (mitogen-activated protein kinase kinase kinase 7)
- MAPK8 (mitogen-activated protein kinase 8)
- PAK1 (p21 (RAC1) activated kinase 1)
- PAK2 (p21 (RAC1) activated kinase 2)
- PARP1 (poly(ADP-ribose) polymerase 1)
- PRKDC (protein kinase, DNA-activated, catalytic subunit)
- PTPN13 (protein tyrosine phosphatase non-receptor type 13)
- RB1 (RB transcriptional corepressor 1)
- RIPK2 (receptor interacting serine/threonine kinase 2)
- SPTAN1 (spectrin alpha, non-erythrocytic 1)
